# NEUROG2 (neurogenin 2)

Organism: Homo sapiens
Source: ChEA3 tissue library, heart
Content: genes co-expressed with the factor in samples of this tissue

Co-expressed genes (300):
IGKV1D-37, TRBV10-2, RP11-366M4.6, RP11-342M1.7, CIB4, AC097533.1, TRBV7-9, KNOP1P5, TRMT112P3, OR13C2, FAM231B, TRBV23-1, RP4-673D20.4, OR13C9, OR2H5P, IGHV1-68, TRAV12-1, AP000619.6, TRBV11-3, IGKV1-37, RP11-433A19.2, PAGE2, RP4-742C19.12, AC079776.4, AC008984.7,
MED15P4, RPL7P54, PRELID1P2, BTF3L4P3, IGHV1OR15-1, RP11-294C11.4, RP11-366M4.8, OC90, C1QTNF8, FAM231C, NCR2, LA16C-349E11.1, RP4-738P15.4, RP11-659G9.1, RP11-392E22.3, CTA-714B7.4, RP11-317G22.2, AC010740.1, GAPDHP19, IGHJ1, OR2M2, AP003385.2, TRBV5-1, OR5F2P, TRAV21,
RP11-326C3.4, RP11-583F24.5, TRAV20, RPS17P8, KRTAP10-1, GAPDHP41, TRAV14DV4, IGKV1D-35, IFNL4P1, UBE2V1P9, OR2AF1P, TRAV27, ARIH2P1, RP11-73B8.2, OR10G8, OR10J3, LYPLA2P2, MUPP, RPL21P24, AC245015.1, IGHV1OR16-4, TRAV23DV6, LACRT, CTD-2012B7.1, TRBV2,
KRT19P3, RPL17P37, KRT8P30, TRBJ1-3, LL22NC03-24A12.9, TRBJ2-6, NEUROD4, SLC25A5P6, TRBJ1-5, RP11-115D7.3, UQCRFS1P3, NDUFB4P8, ZNRF4, UNC93B8, VCY, VCY1B, GSTP1P1, USP17L8, RP11-90H3.2, RP11-702F3.2, EIF4BP4, CICP11, LINC01556, HIGD1AP13, RP11-1180F24.3,
GHC-602D8.2, DEFB135, RP11-1134I14.6, CDC14C, LA16C-60G3.8, RP11-346J10.3, IGBP1P3, RP11-598O8.1, CTD-3066C23.1, ENTR1P1, RP11-471N19.1, RP11-96J15.2, CTD-2571E19.3, TRAV13-1, RPL12P23, AC024082.4, ATP5MC1P5, RP11-44F14.4, RPL12P48, SIGLEC20P, RPL7L1P8, EEF1A1P40, AC027124.2, IFNL3, ETV3L,
RP3-481A17.1, SOHLH1, ELMO2P1, DNM1P48, AP000721.4, TPM3P3, RP11-252C24.2, UQCRHP1, IGLV3-16, IGHV3-22, RP11-350E12.4, IGHV3OR16-12, RP11-310A13.2, RP11-959F10.6, PRDM13, CTC-470C15.1, TRBV5-5, RPL23AP44, TRBV10-3, RP11-107G24.3, RP11-622O11.5, RP11-56P9.5, CTC-447K7.1, RP11-316E14.2, CTD-2593A12.4,
POLD2P1, IGHV3-41, OR7E108P, OR7E25P, RP11-629O4.1, SALL4P6, RP11-325K19.3, IGHV3-19, MED28P5, TRIM49D2, RP11-399K21.5, AC084121.17, OR5B2, SAGE1, RP11-169L17.5, RP11-609L23.3, SLC25A5P3, KLF2P3, RP11-314N2.2, IGHV3OR16-9, AP000567.27, GU182352.4, IGKV1OR2-3, RP4-639J15.2, RPS2P25,
CTD-2230M5.3, NIFKP8, RP11-274J15.2, RP11-432M8.9, RP11-1006G14.3, AK4P6, AL050303.12, PHB1P11, GMFBP1, RP11-137P24.5, NIP7P2, RP11-726G23.10, TRGJP1, RP11-713P14.1, LL22NC03-88E1.18, OR52Q1P, CTD-2555K7.3, RPS27P23, PDLIM1P3, UBE2V2P1, SCGB1C1, OR52N2, OR6C76, RPL31P57, TRIM49B,
AC009474.1, SMARCE1P2, RP11-81H14.4, NPM1P28, OCM, NEK2P2, OR2L6P, CTC-320C6.1, AF146191.8, XTBD1P3, CT45A1, TRAV24, HM190170.1, GAPDHP75, ARL2BPP6, RP11-598D12.5, RP11-866E20.1, TRAV8-6, EVPLL, NPM1P45, OR7E15P, AK6P1, RP11-283C24.2, LL0YNC03-29C1.1, RP11-96J19.1,
GLULP3, RP11-341D18.5, LL0XNC01-105G4.3, RP11-339F13.2, TRAV8-4, IGKV5-2, CST11, ZBED1P1, TRAV38-2DV8, RP11-483E23.4, KRT17P3, IGKV2OR2-1, TRAV1-1, UBE2V1P6, RP13-346H10.2, RP11-372K20.1, ST13P21, RP11-350O14.18, RP11-11A9.1, OR11H13P, IGHVIII-20-2, MBD3L3, CTAGE16P, TRIM51CP, RP11-479A21.1,
MTND6P9, IGKV2OR2-2, KRTAP19-7, AHCYP3, RPL35P8, CSPG4P3Y, CSPG4P4Y, RP11-410C4.1, ZKSCAN8P2, PEBP1P1, RHBDF1P1, RP1-136J15.5, IPMKP1, RP11-463M16.5, KRT18P6, PGAM1P12, RP1-96H9.5, ABITRAMP1, RP11-73E17.3, KRT33A, RP11-567B20.2, IGKV1D-43, TXNP4, RP11-158I9.1, RP11-64C12.7,
ALG1L3P, RP11-157B13.13, RP11-157B13.3, RP11-294C11.5, RP11-96K14.1, HMGN2P10, HSPD1P15, ZFP64P1, RP11-925D8.3, SNX19P1, LL0XNC01-16G2.1, FAM47B, AL031601.5, FAM90A14, RP11-438O11.1, RP11-377D9.1, RP11-546B8.1, RPL21P41, RP11-431K24.2, TRAV5, RP11-341D18.2, SSU72P6, AC005255.6, HMGB3P2, TRAV41
